Organism: Danio rerio
Source: FishEnrichr library Phenotype GeneRIF Predicted zscore
Set type: genes predicted for the term from their co-expression with genes already linked to it

Genes (79):
agt, ajuba, akt2, alcamb, amotl2a, angptl2b, angptl6, apoc1, bms1, cat, cldn5a, col18a1a, col4a5, col4a6, csad, cxadr, dag1, dio1, dio2, dlc, enc3, ephb4a, ephb4b, erbb2, erbb3b,
etv4, f10, fbl, fbn3, fgfr1a, foxa2, foxa3, frem1b, fzd2, fzd7b, gatm, gfpt1, gli2b, gpc4, gpx4a, gspt1l, hoxb1a, id1, igf1, igf2bp1, ihha, krt8, lama1, lamb1a, leg1.1,
leg1.2, lrp5, mdm2, mmp15b, myo1b, net1, pals1a, panx1a, pes1, plod1a, plxnb2a.1, prps1a, ptch2, sdc2, sec31a, shbg, slc2a2, slco1d1, smo, st3gal7, stat3, tbx2b, ttpa, vangl2, vclb,
wls, wnt5b, yap1, ybx1

Gene list: cell proliferation in hindbrain ventricular zone
